Epoxide hydrolases (EPH)
Drosophila melanogaster, FlyBase gene groups

Identifier: FBgg0001360
Parent terms: subgroup of Ether hydrolases (EHYD)

Members (4):
CG10602 Jheh1 Jheh2 Jheh3
